Disease: Li-Fraumeni syndrome 2
Species: Homo sapiens
Database: GenCC gene-disease validity submissions
Identifier: MONDO:0012233

Genes (1):
- CHEK2 (checkpoint kinase 2): definitive (autosomal dominant, G2P) PMID:10617473 PMID:11719428
